Organism: Xenopus laevis
Source: Alliance of Genome Resources disease annotations
Evidence codes: IEA electronic annotation

Associated genes (2):
- ctnna2.L (catenin alpha 2 L homeolog): implicated via orthology, IEA based on CTNNA2 (Hsa)
- ctnna2.S (catenin alpha 2 S homeolog): implicated via orthology, IEA based on CTNNA2 (Hsa)

Disease: complex cortical dysplasia with other brain malformations 9
A complex cortical dysplasia with other brain malformations characterized by profoundly impaired motor and cognitive development apparent from early infancy that has material basis in homozygous mutation in the CTNNA2 gene on chromosome 2p12.
Identifier: DOID:0061138
Synonyms: CDCBM9
Parent terms: is a autosomal recessive disease; is a complex cortical dysplasia with other brain malformations
